Organism: Mus musculus
Source: miEAA, miRTarBase mature

microRNAs (3):
- mmu-miR-1896
- mmu-miR-298-5p
- mmu-miR-709

microRNA set: Ces1g
